Organism: Homo sapiens
Source: Probes & Drugs

Targets (15):
- ACHE (acetylcholinesterase (Yt blood group)): biochemical pActivity 5.2
- CYP1A2 (cytochrome P450 family 1 subfamily A member 2): biochemical pActivity 7.8; cellular pActivity 7.4
- CYP2A13 (cytochrome P450 family 2 subfamily A member 13): biochemical pActivity 6.6
- CYP2A6 (cytochrome P450 family 2 subfamily A member 6): binding agent; biochemical pActivity 6.34
- CYP2C19 (cytochrome P450 family 2 subfamily C member 19): biochemical pActivity 5.3
- CYP2D6 (cytochrome P450 family 2 subfamily D member 6 (gene/pseudogene)): biochemical pActivity 5.3
- CYP3A4 (cytochrome P450 family 3 subfamily A member 4): biochemical pActivity 5.2
- LEF: biochemical pActivity 4.5
- MAOA (monoamine oxidase A): biochemical pActivity 4.32
- MAPK1 (mitogen-activated protein kinase 1): biochemical pActivity 5.3
- PDE4A (phosphodiesterase 4A): biochemical pActivity 5.94
- PPO2: biochemical pActivity 4.83
- SLC6A3 (solute carrier family 6 member 3): biochemical pActivity 4.74
- TAS2R20 (taste 2 receptor member 20): agonist; biochemical pActivity 4.92
- TSHR (thyroid stimulating hormone receptor): biochemical pActivity 4.4

Compound: METHOXSALEN
